Organism: Homo sapiens
Source: DGIdb

Targets (16):
- BLK (BLK proto-oncogene, Src family tyrosine kinase): inhibitor; ChEMBL
- EPHB4 (EPH receptor B4): inhibitor; ChEMBL
- FGFR1 (fibroblast growth factor receptor 1): inhibitor; ChEMBL
- FGFR2 (fibroblast growth factor receptor 2): inhibitor; ChEMBL
- FGR (FGR proto-oncogene, Src family tyrosine kinase): inhibitor; ChEMBL
- FLT1 (fms related receptor tyrosine kinase 1): inhibitor; ChEMBL
- FRK (fyn related Src family tyrosine kinase): inhibitor; ChEMBL
- FYN (FYN proto-oncogene, Src family tyrosine kinase): inhibitor; ChEMBL
- HCK (HCK proto-oncogene, Src family tyrosine kinase): inhibitor; ChEMBL
- KDR (kinase insert domain receptor): inhibitor; ChEMBL
- LCK (LCK proto-oncogene, Src family tyrosine kinase): inhibitor; ChEMBL
- LYN (LYN proto-oncogene, Src family tyrosine kinase): inhibitor; ChEMBL
- PDGFRB (platelet derived growth factor receptor beta): inhibitor; ChEMBL
- SRC (SRC proto-oncogene, non-receptor tyrosine kinase): inhibitor; ChEMBL
- SRMS (src-related kinase lacking C-terminal regulatory tyrosine and N-terminal myristylation sites): inhibitor; ChEMBL
- YES1 (YES proto-oncogene 1, Src family tyrosine kinase): inhibitor; ChEMBL

Compound: TG100-801
